Organism: Mus musculus
Source: MSigDB 2026.2.Mm, GO cellular component

Members (11):
Cbln1, Grid1, Nrxn1, Nrxn2, Grid2, Lgi1, Cbln2, Adam22, Nrxn3, Egflam, Adam23

Gene set: GOCC_TRANS_SYNAPTIC_PROTEIN_COMPLEX
trans-synaptic protein complex
Exact source: GO:0098820
